Organism: Homo sapiens
Source: Enrichr library Rummagene transcription factors
Set type: gene sets mined from supplementary tables of open-access papers
Resource: https://rummagene.com/

Genes (26):
UFSP2 TMEM98 LRCH2 ASGR2 RPL7L1 MRPL37 TRIM17 GPATCH4 CNDP2 ADGRA1 KLHL10 ATF6B PPP1R14D OR52A5 DNAJB7 SNCB CCDC80 CLPB STRIP2 CDH5 DNAJC1 MID1 ITGA7 TMEM63C CMAS
CTCFL

Set: PMC10243915-uxad037 Suppl Supplementary Table S1B-Table s3b.pdf-481-ZNF425 ZNF425
Study: PMC10243915
